# ZBTB33_ENCODE

Organism: Homo sapiens
Source: Enrichr library ENCODE and ChEA Consensus TFs from ChIP-X
Set type: target genes near binding peaks of a transcription factor in ChIP experiments

Genes (702):
WDR77, LOC654342, EDEM3, SLC15A4, RFC5, TMEM41B, H4C11, HSBP1, SNORD2, H2AC20, PAXBP1, MED22, ZNF345, TMED2, METTL2B, MMS22L, GSK3A, TMEM79, GPBP1, ZNF582, HSPH1, FLJ37035, SNRNP70, UPF3A, DNAJC27-AS1,
CDC123, MIR4734, ZBTB25, EP400P1, H2BC21, FTO, CEP350, RBM15, H2BC17, TCF3, TMEM183BP, C1orf74, POLR2B, GID8, H3C2, SMC4, PLD2, C6orf89, PRPF4, YOD1, NDUFA7, TUBGCP5, SNHG3, SUPT5H, RAD9B,
RPL12, SRSF10, ZNF414, DMXL1, EMD, HSPA4, SUGP1, BANP, DHFR2, NOP58, MARCHF7, TAB2, TOPORS, NDUFB6, MIR1538, ENO4, COPS3, MAP2K2, EIF4A3, TRAPPC2, PRDX4, PACS2, VRK1, ABCC10, RALBP1,
PTGES3, CNTROB, TMEM18, PFKFB2, WDR6, EXOSC10, THAP2, HMOX2, POLE, SNORA21, SNORD58B, RPL17-C18orf32, SLC25A11, THAP1, SLC25A4, VPS29, SF1, RCC1, GGA1, NOL11, PSMB2, PBLD, CENPC, SSR1, SPAG16,
XPC, CENPB, RACGAP1, IFT46, CHAF1A, H2AC14, ERCC6L2, SEC62, SMARCAL1, SPC25, SUV39H1, QRICH1, H2BC4, VMP1, NPM1, STYXL1, SMG5, ZFP91-CNTF, VMAC, CYC1, NPRL3, AGL, REV3L, ANKRD54, EIF1AD,
BCLAF1, HASPIN, TTC14, ANAPC4, SLC12A2, LOC440600, LPXN, H2AC4, PSMD5, BZW1, SPDL1, DCAF16, ZFP91, HNRNPK, ZNF341, KIN, YIPF3, CAMK2D, PHF12, MIR4523, NIF3L1, USP39, SNORD24, LOC728752, RPP38,
GGA3, PTPN4, CCNH, NKTR, PPP4R3B, ZWILCH, MYO19, MAPKAPK5, UBE2D2, CCNT1, ACO2, HIGD2A, MAGOHB, ARPC4-TTLL3, FADD, RAB34, LRSAM1, CAB39L, TBC1D5, DBR1, PMF1-BGLAP, GOLM2, TMEM127, CNPY2, ZNF416,
MIR933, HELQ, COPB2, ATP1A1-AS1, ETV5, CETN3, NAA38, TAOK1, SVIP, MAD1L1, EIF5, CHURC1, LINC00273, LOC100289511, MRE11, COASY, THADA, SNRPG, NFAT5, ASPH, TMCO1, ATF7, SAMD8, ESF1, MRPS7,
PTPN1, NOP14, HIBCH, KPNA2, ATF2, ZKSCAN2, POLR1C, TIMM22, RPP38-DT, ANKRD13C-DT, DFFA, CLPX, PNN, SMC1A, RAPGEF6, NOL9, NUDT19, IFT80, PHF5A, SREK1, KIF24, CREBZF, FUS, RPS6, MEPCE,
MIR3678, MTHFD1, MIR3944, TASOR2, MIR3143, ARF3, EEF1G, PURA, RBPJ, SRCAP, MPC2, SLC35B4, TERC, LIN37, USP47, H2AC6, CAMK2G, RPL26, COX7B, RPL23, PPP1R42, PDS5A, POLDIP3, MRPS25, AP4E1,
STXBP4, SPATA33, DSE, ATP5MC1, NUCLEOLIN, EIF4A2, SNORA3A, R3HDM1, IREB2, NUP133, PEBP1, MICOS10-NBL1, SETD5, FASTKD2, RPL23A, VDAC3, CCNC, ZNF286A, MAPK14, MBTPS1, C5orf24, H4C5, SMARCA5, NAA35, CIAPIN1,
RBM26-AS1, INKA2, EXOC8, NMRAL1, CTNNA1, UPF3B, SETDB2, ZW10, SHPRH, H2AC17, UHRF2, MDH1B, ZNF420, H2AC12, SUGT1, DRG1, TTI2, CLPB, PPOX, MRPL12, NFYC, BDNF-AS, NDUFAF5, FUBP1, MTRF1L,
TTC32, SNORD58A, HDAC10, COX11, SNORA64, AHCTF1, WDR12, DDX3X, ETFA, NOC3L, AURKAIP1, LYRM7, CARMIL1, EFHC1, NOP16, H2AC13, TP53, RSL24D1, RICTOR, ASXL1, STRIP1, RPS19, FAM135A, AKAP11, NFYB,
ZZZ3, NRBF2, DHX37, CSDE1, RPL4, MOB1A, SNX5, ZNF286B, ZNF500, AMDHD2, FDPS, ANKRD49, EDRF1, DDHD2, TMEM209, PSPH, IMP3, RRAGA, STK38L, SIRT5, DDX19A, TAF1D, RPL27A, H4C3, THAP7,
NCOA4, ERLIN2, CLPTM1, MAFF, RC3H2, LOC283922, BOD1L1, SMG7, BANF1, FZD6, TXNDC9, WDR74, GLCE, RPPH1, RPL24, PTPMT1, CD2AP, MDH2, WASHC4, MRPS14, CPSF3, H3C10, USP53, TROAP, TARDBP,
SPA17, TMEM11, DNAJA3, ERCC6L2-AS1, FAM76A, MST1P2, MAU2, SMG7-AS1, HDAC6, ZFC3H1, RPS11, RPGRIP1L, SNORD42B, H2BC14, BTBD10, DNAJC27, PIK3R2, NANP, SEC63, RELCH, ZRANB3, CDC20, PSMD2, TRAPPC1, PRDX1,
CHIC2, ZNF614, TADA3, GPR19, NUP37, LSM14A, CAND1, PARPBP, SMNDC1, PPP1R2, LAMP1, ZNF136, CDC26, MAP3K7, RPS15, NSRP1, ZMYM3, CLP1, ZNF219, CCT8, PTGR2, RNU11, MIR423, LRRC28, H2BC12,
ERH, SPRTN, VANGL2, SNORD35B, FGFR1OP2, WDR44, SRRT, H4C12, ZBTB2, DARS1, ASH2L, PIH1D1, EP400, NOA1, NSUN3, HERC1, CIAO1, TRA2A, MICU2, PIGW, LOC100129361, WDR27, RAMAC, NDUFA11, SMARCAD1,
ACADSB, PDE12, UBR3, GTF2A1, TAS1R1, LIN7C, PPIL3, PPCDC, KAT6A, ZFP30, PXMP2, SAR1A, H1-2, CARF, ADNP2, TXNL1, C12orf57, MRTFB, ADSS2, PPM1G, NCAPG, BCAS3, PPP1R12A, ITGB1BP1, PTRH2,
DIS3, MIR663A, BUB1B, MED1, ATF6, ERGIC2, TAB3, VIPAS39, YY1, RIC8B, NFATC3, RPL10A, MRPL57, TRIM37, CCT6A, CHMP1A, RBM26, SMDT1, FSIP1, SNORD36B, DCAF6, PIGN, DRC4, HBQ1, GORASP2,
MIR3912, DIDO1, GDI2, RPS2, ZCCHC14, EIF2AK2, KBTBD7, ZCWPW1, SLC39A9, IDH3G, POLR2E, WDR59, CDC5L, SSR4, MTFR1L, TRAF3IP2-AS1, RNU4ATAC, RPS28, ADISSP, TIPIN, RNF167, CHUK, METTL16, DDX20, C9orf43,
HNRNPA0, FNTA, KBTBD6, LTV1, RPL17, CIP2A, MIR3184, SEC61A1, KAZALD1, TGOLN2, SNORD1C, ZNF317, EHD1, SNORD18A, RMI1, DGUOK, MIR658, PHB1, RFC3, PUF60, H2AC21, PIBF1, ARPC4, CHMP6, GPATCH3,
ABI1, ECHS1, ZNF790, LOC100128164, RNU12, RPS7, DZIP3, MTMR8, LSM3, THAP7-AS1, ZNF850, TMEM183A, HELLS, NPTN, ZDHHC5, TSPYL4, CNP, SAP18, BKGD, OFD1, TSPYL1, RPL7A, LOC100130451, POLE3, CUL3,
ICMT, INO80, MRPS18C, TEX9, GGNBP2, GRK4, AGBL3, AGA, PRH1-PRR4, HNRNPH3, SNAPC3, POP7, PMF1, ATP5F1C, RIBC1, PKIG, GRB2, SEPTIN7, H2BC5, MGME1, POU4F1, NANS, SCAMP5, MAK16, TFIP11,
ZNF559, PPP1R15A, LOC100506083, CHERP, H4C2, SERBP1, ANKFY1, TMEM107, ZBED11, SMC5, FUNDC2, RAB33B, STAT3, GRWD1, RNPC3, ZNF566, KIAA1191, HMBOX1, ZBTB42, SACM1L, MKKS, SMARCD2, SLU7, ALDH16A1, EIF5B,
FKBPL, RBM39, WDR73, ATF4, CCT5, EPCIP-AS1, MFSD8, ATAD3A, NUDT2, C6orf120, PCMTD1, UBALD1, SLX4IP, CYB5D1, ATPSCKMT, UBE2N, TAF7, NMD3, CUL5, RPS9, ZBTB1, INTS13, INTS9, AHSA1, NCAPG2,
SEC22C, PARP2, ERICH6, IKZF5, ADAT1, GMPPA, SCRIB, AKAP1, DNTTIP2, CCNJ, SLC25A28, FANCC, ZNF512B, MAPKAPK5-AS1, WRNIP1, MICOS10, NKRF, SKA3, ASNSD1, RBM4B, DCTN2, NUDT5, ANKRD13C, RPS3A, TTC23,
LOC100287944, COQ9, ATP5PB, CACYBP, PDRG1, CHURC1-FNTB, SNORA78, ABHD18, SH3GL1, MYSM1, SRP19, TFRC, CDK12, SRSF5, ZNF559-ZNF177, H1-4, ZNF346, MIR4470, DENR, SNHG9, GGH, RPS15A, DBF4B, TMEM245, ETF1,
SNRPC, JOSD2
